Organism: Escherichia coli K-12
Source: Gene Ontology annotations
Aspect: molecular function
Evidence codes: IDA direct assay; IEA electronic annotation

Genes annotated directly (1):
- otsB (trehalose-6-phosphate phosphatase): enables, IDA PMID:16990279; IEA

GO term: trehalose-phosphatase activity
Catalysis of the reaction: alpha,alpha-trehalose 6-phosphate + H2O = alpha,alpha-trehalose + phosphate.
Identifier: GO:0004805
Synonyms: trehalose phosphatase activity
Parent terms: is a sugar-phosphatase activity
